20460173-ImmPortCentrocytevsMemory
Homo sapiens, Harmonizome dataset GeneSigDB Published Gene Signatures

Study: PMID:20460173
Link: http://genesigdb.org/genesigdb/signaturedetail.jsp?signatureId=20460173-ImmPortCentrocytevsMemory
Set type: PubMedID
Association: gene-PubMedID associations by PubMedID of publication reporting gene signature
Measurement: association by data aggregation

Genes (65):
- ACADM (acyl-CoA dehydrogenase medium chain)
- ADA (adenosine deaminase)
- ADORA2A (adenosine A2a receptor)
- ATP2B4 (ATPase plasma membrane Ca2+ transporting 4)
- ATP5MF (ATP synthase membrane subunit f)
- ATXN1 (ataxin 1)
- BRCA2 (BRCA2 DNA repair associated)
- BUB3 (BUB3 mitotic checkpoint protein)
- CD79B (CD79b molecule)
- CDKN1A (cyclin dependent kinase inhibitor 1A)
- CHD3 (chromodomain helicase DNA binding protein 3)
- CKAP5 (cytoskeleton associated protein 5)
- CPM (carboxypeptidase M)
- CTSA (cathepsin A)
- CYB5R3 (cytochrome b5 reductase 3)
- DCK (deoxycytidine kinase)
- DHFR (dihydrofolate reductase)
- DMD (dystrophin)
- DNASE1L1 (deoxyribonuclease 1 like 1)
- DSTN (destrin, actin depolymerizing factor)
- F13A1 (coagulation factor XIII A chain)
- FCGR2B (Fc gamma receptor IIb)
- GALC (galactosylceramidase)
- GPX1 (glutathione peroxidase 1)
- GSTP1 (glutathione S-transferase pi 1)
- HEXB (hexosaminidase subunit beta)
- HNRNPD (heterogeneous nuclear ribonucleoprotein D)
- HTR3A (5-hydroxytryptamine receptor 3A)
- IDS (iduronate 2-sulfatase)
- IFNAR2 (interferon alpha and beta receptor subunit 2)
- IL10RB (interleukin 10 receptor subunit beta)
- IL2RB (interleukin 2 receptor subunit beta)
- IL4R (interleukin 4 receptor)
- ITGAM (integrin subunit alpha M)
- ITGAX (integrin subunit alpha X)
- ITGB7 (integrin subunit beta 7)
- LGMN (legumain)
- LIG1 (DNA ligase 1)
- LTBP1 (latent transforming growth factor beta binding protein 1)
- MAGED1 (MAGE family member D1)
- MAN2B1 (mannosidase alpha class 2B member 1)
- MLH1 (mutL homolog 1)
- MME (membrane metalloendopeptidase)
- MSH2 (mutS homolog 2)
- MSH6 (mutS homolog 6)
- PARVB (parvin beta)
- PDE1A (phosphodiesterase 1A)
- PDLIM5 (PDZ and LIM domain 5)
- PEX5 (peroxisomal biogenesis factor 5)
- PMS2 (PMS1 homolog 2, mismatch repair system component)
- PNP (purine nucleoside phosphorylase)
- PPP1CA (protein phosphatase 1 catalytic subunit alpha)
- PPT1 (palmitoyl-protein thioesterase 1)
- PRIM1 (DNA primase subunit 1)
- PRNP (prion protein (Kanno blood group))
- PTS (6-pyruvoyltetrahydropterin synthase)
- RECQL5 (RecQ like helicase 5)
- RPGR (retinitis pigmentosa GTPase regulator)
- SMAD1 (SMAD family member 1)
- SMARCB1 (SWI/SNF related BAF chromatin remodeling complex subunit B1)
- TCEAL1 (transcription elongation factor A like 1)
- TSC1 (TSC complex subunit 1)
- TTC3 (tetratricopeptide repeat domain 3)
- VDR (vitamin D receptor)
- ZNF32 (zinc finger protein 32)
